Organism: Mus musculus
Source: miEAA, GO Annotations mature

microRNAs (1):
mmu-miR-24-3p

microRNA set: negative regulation of macrophage migration (GO:1905522)
